insertion
Homo sapiens, Harmonizome dataset GeneRIF Biological Term Annotations

Set type: biological term
Association: gene-biological term associations from literature-supported statements describing functions of genes
Measurement: association by literature curation

Genes (315):
PPP1R13L, BMI1, SMAD2, BCL2L1, SERPINE1, FKTN, PLEKHG2, VDR, BRCA1, PEPD, EYA1, RNASE3, C7, RARA, BRAF, TCF7L2, CEBPE, PKD1, WNT16, VCAM1, SUMO3, DVL2, CD80, GET1, PML,
EDAR, DKK3, NF1, DSG1, TNFRSF1A, ABCB1, CHST6, GJA3, CDH1, STAM2, MTR, HTT, ARF1, MMS19, MID1, TARDBP, HLA-DRB1, SLC23A2, BAK1, CYP2E1, POLM, SLC8A1, MMAA, PPP1R13B, ECM1,
KIT, MLC1, FBN1, GET3, F5, FECH, SOCS1, MACROH2A1, HLA-G, FOXC2, GSTM1, HBB, GRN, OPRK1, PGR, GBE1, FADS2, VWF, TP53BP2, SECISBP2, SLC5A1, CD86, MYO7A, TP53, MTHFR,
TRPV1, RYR1, MC3R, EDIL3, SOX2, ADAMTS13, CXCR4, TNFAIP3, BTK, AQP10, SLC10A1, SOCS3, ROBO3, GABRA4, LYZ, DMD, SRD5A2, SENP6, IRGM, CEBPA, WNK1, PROM1, SLC6A1, GH1, HSP90AA1,
LAMA3, GAPDH, IL10, LORICRIN, FLT3, PTEN, EYA4, SMARCA2, POLH, ABL1, POLB, NFKB1, PLG, CCS, NEDD4, JAK2, INS, PLEKHG4, RPS17, HBA1, CAPN3, GCH1, MC4R, GDF15, GNS,
CACNA1A, APP, SOD1, PDE6A, PITX2, LRP6, UGT1A, DNM1, MEFV, HR, MMP27, CHIA, PPP1CC, BCL2L13, APTX, ABL2, TAF7, SLC22A1, BST2, MYC, TERF1, SLC22A2, ICAM1, NTRK1, DRD4,
MAK, TLL1, SGCE, AGAP2, NBPF3, WFS1, BMP15, APOBEC3B, PTHLH, ATP7A, CAMLG, GSTT2B, TNFRSF1B, SAMHD1, ADRA2B, GP9, GSDME, PMS2, GAN, OGG1, PRNP, BAX, TGFB1, DSG3, PAX6,
ATP6V1B1, RUNX1, APOE, SCNN1B, GSTP1, FGFR2, GP1BA, ATP8B1, AQP1, JAK3, FKBP1A, SLC19A2, MIR122, APOA1, TLR8, LRPAP1, POLN, PRPF8, SFTPC, RIGI, SERPINC1, TAT, PAPPA, SPAST, TK1,
F2, BRCA2, SLC6A12, MIXL1, UGT1A1, RRM2B, SNCA, RB1, TNF, DLG1, MCL1, F7, CFTR, PABPN1, DCLRE1C, KCNH2, RTN4, PRKCE, POLK, PRPF31, PLEC, CTDP1, YBX1, MUTYH, FTL,
PDGFRA, PI4K2A, OCRL, CD52, LMNA, CLCN5, SURF1, GJB1, ACE, AR, HLA-DQB1, AVPR2, UBQLN1, GALC, PROCR, GHR, REV1, KLK7, SIL1, ERBB2, NOD2, SH3GLB1, CBS, SERPINA1, UGT1A9,
TWIST1, PNPLA6, CYP11B1, F3, APOH, LMBR1, PPOX, ZEB2, SUMO1, SLC25A13, CYP3A4, SUMO2, RAPSN, YWHAB, ENG, TRAPPC2, TERT, PTCH1, CYP2C8, GLI3, HMBS, SENP7, KRAS, SELENON, C9,
LEPR, GAMT, CATSPER1, GATM, MEN1, STK11, EDA, CLIC1, SLC2A9, POLI, THRB, ERVK-6, DNM1L, PLSCR1, LRP5, ENPP2, F8, KLF6, CYP21A2, IL23R, NRG1, HGSNAT, APC, CTSK, FERMT1,
EGFR, MMP1, ERCC6, UCP2, CYP2F1, SSB, MYBPC3, DSP, YWHAE, HSP90B1, COL1A1, FOXL2, OPA1, HESX1, ARF6
